negative regulation of gibberellic acid mediated signaling pathway
Arabidopsis thaliana, Gene Ontology annotations

Any process that stops, prevents, or reduces the frequency, rate or extent of gibberellic acid mediated signaling activity.

Identifier: GO:0009938
Synonyms: down regulation of gibberellic acid mediated signaling; down-regulation of gibberellic acid mediated signaling; downregulation of gibberellic acid mediated signaling; negative regulation of gibberellic acid mediated signalling
Parent terms: is a regulation of gibberellic acid mediated signaling pathway; is a negative regulation of signal transduction
Regulates: negatively regulates gibberellic acid mediated signaling pathway
Aspect: biological process
Evidence codes: IBA biological aspect of ancestor; IDA direct assay; IEP expression pattern; IGI genetic interaction; IMP mutant phenotype; TAS traceable author statement

Genes annotated directly (12):
- WSIP2 (WUS-interacting protein 2): involved in, IDA PMID:25035403; IBA
- RGL2 (RGA-like 2): acts upstream of or within, TAS PMID:16167898
- RGL1 (RGA-like 1): acts upstream of or within, IMP PMID:11826301
- GAI (GRAS family transcription factor family protein): acts upstream of or within, TAS PMID:11925042; IMP PMID:17416730 | involved in, IGI with RGA1 PMID:11606552; IBA
- SPY (Tetratricopeptide repeat (TPR)-like superfamily protein): acts upstream of or within, IGI with RGA1 PMID:10645426 | involved in, IBA
- NTL8 (NTM1-like 8): involved in, IMP PMID:18363782
- RGA1 (GRAS family transcription factor family protein): involved in, IGI with GAI PMID:11606552; IBA
- CGA1 (cytokinin-responsive gata factor 1): involved in, IMP PMID:20844019
- SHI (Lateral root primordium (LRP) protein-like protein): involved in, IDA PMID:11706176
- AGF1 (AT-hook protein of GA feedback 1): acts upstream of or within, IEP PMID:17277098
- GNC (GATA type zinc finger transcription factor family protein): involved in, IMP PMID:20844019
- RHC1A (RING-H2 finger C1A): acts upstream of or within, IMP PMID:29042542
